microRNA set: BMP6
Species: Homo sapiens
Database: miEAA, NPInter mature

microRNAs (24):
hsa-miR-106a-3p, hsa-miR-106b-3p, hsa-miR-1231, hsa-miR-1263, hsa-miR-130b-3p, hsa-miR-150-3p, hsa-miR-17-3p, hsa-miR-20a-3p, hsa-miR-20b-3p, hsa-miR-28-3p, hsa-miR-299-3p, hsa-miR-4263, hsa-miR-519d-3p, hsa-miR-520g-3p, hsa-miR-520h, hsa-miR-526b-3p, hsa-miR-548n, hsa-miR-548t-5p, hsa-miR-551b-3p, hsa-miR-576-3p, hsa-miR-618, hsa-miR-643, hsa-miR-924, hsa-miR-93-3p
